L-ascorbic acid biosynthetic process
Mus musculus, Gene Ontology annotations

The chemical reactions and pathways resulting in the formation of L-ascorbic acid; L-ascorbic acid ionizes to give L-ascorbate, (2R)-2-[(1S)-1,2-dihydroxyethyl]-4-hydroxy-5-oxo-2,5-dihydrofuran-3-olate, which is required as a cofactor in the oxidation of prolyl residues to hydroxyprolyl, and other reactions.

Identifier: GO:0019853
Synonyms: ascorbate biosynthesis; ascorbate biosynthetic process; L-ascorbic acid anabolism; L-ascorbic acid biosynthesis; L-ascorbic acid formation; L-ascorbic acid synthesis
Parent terms: is a L-ascorbic acid metabolic process; is a water-soluble vitamin biosynthetic process; is a monosaccharide biosynthetic process; is a carboxylic acid biosynthetic process; is a lactone biosynthetic process
Aspect: biological process
Evidence codes: IBA biological aspect of ancestor; IDA direct assay; IEA electronic annotation; IMP mutant phenotype; ISO sequence orthology

Genes annotated directly (4):
- Akr1a1 (aldo-keto reductase family 1, member A1): acts upstream of or within, IDA PMID:15769935 | involved in, IMP PMID:20410296; ISO; IEA
- Gsto1 (glutathione S-transferase omega 1): involved in, ISO
- Gulo (gulonolactone (L-) oxidase): acts upstream of or within, IMP PMID:10639167 | involved in, IDA PMID:14962674; IBA
- Rgn (regucalcin): involved in, IDA PMID:23349732
